Kinase: ERBB3 (erb-b2 receptor tyrosine kinase 3)
Organism: Homo sapiens
Source: KEA3, BioGRID 2021 library
Content: binding partners from BioGRID

Interacting proteins (291):
ACTG1, HINT1, ERBB4, CFL1, PTPRH, RIN1, TXK, HBG1, PTK2B, MRPS14, TP53, ZAP70, FAM241B, AP1M2, DOCK7, TUBA1B, RPL23, MDM2, SHC1, PHPT1, DUSP14, HBE1, NDUFAB1, MTMR6, TNS2,
HDAC6, PTEN, CSK, HNRNPH1, RPS27, SNRPB2, HLA-DPA1, NRG2, HGS, GABARAPL1, SHB, C1QBP, ACTBL2, PPM1B, TRIR, DUSP21, MRPS17, B3GLCT, CSPG5, HBA1, MRPS18B, EYA4, SOCS6, TBCA, PPM1A,
ACTB, MUC1, IL6ST, TNS1, HCK, SLA, PRODH, AGTR2, LAMTOR2, ITCH, CRKL, ACTA2, SSR1, DPPA4, NEDD4, HSPA5, USP8, PRDX5, MUC4, HBG2, CDC25C, PIK3R3, LCP2, MTMR1, PTK6,
RAE1, NCK2, CRK, LGALS3BP, BLNK, DUSP19, DNAJA1, YES1, DUSP29, LBHD1, SYK, RTN4, FKBP1A, EPN1, CDKN2A, LRIG1, PA2G4, PIK3CB, HSPA1A, SH2D1B, ATP5F1A, BTK, RGS4, DNAJB11, FHL3,
ACYP1, MAP1B, ILKAP, RWDD2A, HNRNPH2, PLCG1, VAV2, PIK3CA, JAK2, HNRNPAB, TMEM134, MASP1, MRPS23, SYNM, CHN2, POTEE, PHLDA1, EGFR, SHD, HLA-A, SELENOK, JAK3, GRB7, PSMA5, SLA2,
TUBB8, PIN4, MTMR9, MRPS22, SLC31A1, SH2D3C, GABARAPL2, SMIM20, STAP1, SOCS5, RPS27A, MRPS28, HNRNPF, PRSS8, HNRNPH3, SH3BP2, EGF, ACTA1, UQCR10, L1CAM, MRPS34, HBD, WRNIP1, INPPL1, MRPS25,
FES, MRPS26, TVP23B, TPTE, PPM1F, HNRNPA2B1, HSP90AA1, DAB1, SRC, GFAP, RPS27L, PPM1K, EIF1AX, GRB2, ITK, NDRG1, TCEA2, PTPN20, NSMCE1, MTMR10, AKT1, STYX, SH2B1, TMA7, TMEM230,
NEDD4L, MRPS27, TUBB, SRPK2, PDGFRA, PTPDC1, JUP, LRRC7, LRPPRC, SLC25A6, RNF41, ACTC1, POTEKP, CDH1, SH2B3, ALDOA, POTEF, SHC4, YBEY, SOCS2, VTA1, GRAP2, HSP90AB1, AIFM1, HSPA8,
IRF2BP2, PIK3R1, ACTG2, PRKACA, PIK3R2, SF3B6, SLC25A5, VAV1, PCGF1, POU5F1, ENOPH1, MYCBP, BLK, PTCD3, PFDN4, ERBB3, MTMR8, CFLAR, ODF2L, TNS4, S100A10, ZNF207, HBB, VAV3, ANXA2,
SHC3, SH2D2A, TXN, SOCS3, FGR, UQCRH, MYCBP2, ZNF532, FGFR1, EZR, ABL2, RPN1, SH2D1A, ERBB2, TUFM, SAP18, TEC, NANOG, HSH2D, FER, BCAR3, LCK, RASA1, PTPN11, SHC2,
CD82, PTPN7, PLA2G2A, PFDN2, MTMR2, DUSP18, EGR1, LYN, PPM1M, CALM1, MATK, NCK1, B2M, PDF, PTPRR, PTPN12, TMEM14A, PLCG2, RALGAPA1, ATP5ME, COXFA4L2, CDC37, PON2, ERG28, TXNL4A,
DAPP1, SNAP91, BEND5, TNS3, TUBA4A, PTPN6, YWHAZ, MET, SH2D3A, PPP1CC, CANX, NPY4R, HLA-B, ABL1, PRRG4, NRG1
